prostaglandin biosynthetic process
Xenopus laevis, Gene Ontology annotations

The chemical reactions and pathways resulting in the formation of prostaglandins, any of a group of biologically active metabolites which contain a cyclopentane ring.

Identifier: GO:0001516
Synonyms: prostaglandin anabolism; prostaglandin biosynthesis; prostaglandin formation; prostaglandin synthesis
Parent terms: is a prostaglandin metabolic process; is a prostanoid biosynthetic process
Aspect: biological process
Evidence codes: IEA electronic annotation; ISS sequence or structural similarity

Genes annotated directly (1):
- prxl2b.L (peroxiredoxin like 2B L homeolog): acts upstream of or within, ISS

Genes annotated directly: acts upstream of or within, IEA (4):
- ptges2.L (prostaglandin E synthase 2 L homeolog)
- ptgs1.S (prostaglandin-endoperoxide synthase 1 S homeolog)
- ptgs2.L (prostaglandin-endoperoxide synthase 2 L homeolog)
- ptgs2.S (prostaglandin-endoperoxide synthase 2S homeolog)
